Organism: Homo sapiens
Source: Probes & Drugs

Targets (7):
- MLST8 (MTOR associated protein MLST8): biochemical pActivity 7.17
- MAPKAP1 (MAPK associated protein 1): biochemical pActivity 7.13
- RPTOR (regulatory associated protein of MTOR complex 1): biochemical pActivity 7.17
- PIK3CA (phosphatidylinositol-4,5-bisphosphate 3-kinase catalytic subunit alpha): biochemical pActivity 8.52
- RICTOR (RPTOR independent companion of MTOR complex 2): biochemical pActivity 7.13
- MTOR (mechanistic target of rapamycin kinase): biochemical pActivity 7.17
- PIK3CG (phosphatidylinositol-4,5-bisphosphate 3-kinase catalytic subunit gamma): biochemical pActivity 8.0

Compound: PQR530
